Relations of Homo sapiens CCDC97 in MSigDB transcription factor motif sets, through Pathway Commons

CCDC97 has its expression controlled by NRF1.